Organism: Homo sapiens
Source: Human Phenotype Ontology gene annotations

Genes with this phenotype in their diseases (54):
- ACTA1 (actin alpha 1, skeletal muscle): Zebra body myopathy (ORPHA:97240, very frequent); Typical nemaline myopathy (ORPHA:171436, frequent); Severe congenital nemaline myopathy (ORPHA:171430, frequent)
- BAG3 (BAG cochaperone 3): myofibrillar myopathy 6 (OMIM:612954, 1/3)
- BICD2 (BICD cargo adaptor 2): autosomal dominant childhood-onset proximal spinal muscular atrophy with contractures (OMIM:615290, 3/11)
- BIN1 (bridging integrator 1): myopathy, centronuclear, 2 (OMIM:255200)
- CACNA1S (calcium voltage-gated channel subunit alpha1 S): congenital myopathy 18 (OMIM:620246, 11/11)
- CFL2 (cofilin 2): Typical nemaline myopathy (ORPHA:171436, frequent)
- CNBP (CCHC-type zinc finger nucleic acid binding protein): Proximal myotonic myopathy (ORPHA:606, very frequent)
- COL12A1 (collagen type XII alpha 1 chain): Bethlem muscular dystrophy (ORPHA:610, occasional)
- COL13A1 (collagen type XIII alpha 1 chain): congenital myasthenic syndrome 19 (OMIM:616720, 3/3); Synaptic congenital myasthenic syndrome (ORPHA:98915, occasional)
- COL6A1 (collagen type VI alpha 1 chain): Bethlem muscular dystrophy (ORPHA:610, occasional); Bethlem myopathy 1A (OMIM:158810, 1/1)
- COL6A2 (collagen type VI alpha 2 chain): Bethlem muscular dystrophy (ORPHA:610, occasional)
- COL6A3 (collagen type VI alpha 3 chain): Bethlem muscular dystrophy (ORPHA:610, occasional)
- COLQ (collagen like tail subunit of asymmetric acetylcholinesterase): Synaptic congenital myasthenic syndrome (ORPHA:98915, occasional)
- CRYAB (crystallin alpha B): Alpha-B crystallin-related late-onset myopathy (ORPHA:399058, frequent)
- DES (desmin): Desminopathy (ORPHA:98909, very frequent)
- DOK7 (docking protein 7): congenital myasthenic syndrome 10 (OMIM:254300, 16/18)
- FDXR (ferredoxin reductase): multiple mitochondrial dysfunctions syndrome 9B (OMIM:620887, 1/1)
- FKRP (fukutin related protein): Congenital muscular dystrophy with intellectual disability (ORPHA:370968, occasional)
- GMPPB (GDP-mannose pyrophosphorylase B): Congenital muscular dystrophy with intellectual disability (ORPHA:370968, occasional); GMPPB-related limb-girdle muscular dystrophy R19 (ORPHA:363623, occasional)
- HMGCR (3-hydroxy-3-methylglutaryl-CoA reductase): muscular dystrophy, limb-girdle, autosomal recessive 28 (OMIM:620375, 7/7)
- HNRNPA2B1 (heterogeneous nuclear ribonucleoprotein A2/B1): oculopharyngeal muscular dystrophy 2 (OMIM:620460, 3/3)
- KLHL40 (kelch like family member 40): Severe congenital nemaline myopathy (ORPHA:171430, frequent)
- KLHL41 (kelch like family member 41): Typical nemaline myopathy (ORPHA:171436, frequent); Severe congenital nemaline myopathy (ORPHA:171430, frequent)
- LAMB2 (laminin subunit beta 2): Synaptic congenital myasthenic syndrome (ORPHA:98915, occasional)
- LARGE1 (LARGE xylosyl- and glucuronyltransferase 1): Congenital muscular dystrophy with intellectual disability (ORPHA:370968, occasional)
- LMNA (lamin A/C): Congenital muscular dystrophy due to LMNA mutation (ORPHA:157973, very frequent); congenital muscular dystrophy due to LMNA mutation (OMIM:613205, 12/12)
- LMOD3 (leiomodin 3): Typical nemaline myopathy (ORPHA:171436, frequent); Severe congenital nemaline myopathy (ORPHA:171430, frequent)
- MB (myoglobin): myopathy, sarcoplasmic body (OMIM:620286, 13/14)
- MEGF10 (multiple EGF like domains 10): congenital myopathy 10B (OMIM:620249, 4/4)
- MT-TL1 (mitochondrially encoded tRNA leucine 1 (UUA/G)): Mitochondrial DNA-related progressive external ophthalmoplegia (ORPHA:663, frequent)
- MT-TL2 (mitochondrially encoded tRNA leucine 2 (CUN)): Mitochondrial DNA-related progressive external ophthalmoplegia (ORPHA:663, frequent)
- MT-TN (mitochondrially encoded tRNA asparagine): Mitochondrial DNA-related progressive external ophthalmoplegia (ORPHA:663, frequent)
- MT-TS1 (mitochondrially encoded tRNA serine 1 (UCN)): Mitochondrial DNA-related progressive external ophthalmoplegia (ORPHA:663, frequent)
- MUSK (muscle associated receptor tyrosine kinase): congenital myasthenic syndrome 9 (OMIM:616325, 1/1)
- MYBPC1 (myosin binding protein C1): myopathy, congenital, with tremor (OMIM:618524, 6/7)
- MYH7 (myosin heavy chain 7): Classic multiminicore myopathy (ORPHA:324604, frequent)
- MYL1 (myosin light chain 1): congenital myopathy with reduced type 2 muscle fibers (OMIM:618414, 2/2)
- MYMX (myomixer, myoblast fusion factor): Carey-Fineman-Ziter syndrome 2 (OMIM:619941, 1/2)
- NAA80 (N-alpha-acetyltransferase 80, NatH catalytic subunit): auroneurodental syndrome (OMIM:620830, 2/2)
- NEB (nebulin): Typical nemaline myopathy (ORPHA:171436, frequent); Severe congenital nemaline myopathy (ORPHA:171430, frequent)
- PABPN1 (poly(A) binding protein nuclear 1): Oculopharyngeal muscular dystrophy (ORPHA:270, frequent)
- POMT1 (protein O-mannosyltransferase 1): Congenital muscular dystrophy with intellectual disability (ORPHA:370968, occasional)
- POMT2 (protein O-mannosyltransferase 2): Congenital muscular dystrophy with intellectual disability (ORPHA:370968, occasional)
- RNASEH1 (ribonuclease H1): progressive external ophthalmoplegia with mitochondrial DNA deletions, autosomal recessive 2 (OMIM:616479, 1/4)
- RYR1 (ryanodine receptor 1): Moderate multiminicore disease with hand involvement (ORPHA:178145, frequent); congenital multicore myopathy with external ophthalmoplegia (OMIM:255320); Congenital multicore myopathy with external ophthalmoplegia (ORPHA:98905, frequent)
- SCN4A (sodium voltage-gated channel alpha subunit 4): congenital myopathy 22A, classic (OMIM:620351, 5/5); congenital myopathy 22B (OMIM:620369, 3/10)
- SELENON (selenoprotein N): Classic multiminicore myopathy (ORPHA:324604, frequent); rigid spine muscular dystrophy 1 (OMIM:602771)
- SNUPN (snurportin 1): muscular dystrophy, limb-girdle, autosomal recessive 29 (OMIM:620793, 16/18)
- SPEG (striated muscle enriched protein kinase): myopathy, centronuclear, 5 (OMIM:615959)
- TBCK (TBC1 domain containing kinase): hypotonia, infantile, with psychomotor retardation and characteristic facies 3 (OMIM:616900, 2/2)
- TPM2 (tropomyosin 2): Typical nemaline myopathy (ORPHA:171436, frequent)
- TRIP4 (thyroid hormone receptor interactor 4): congenital muscular dystrophy-respiratory failure-skin abnormalities-joint hyperlaxity syndrome (OMIM:617066, 4/4)
- TTN (titin): Classic multiminicore myopathy (ORPHA:324604, frequent)
- UNC45B (unc-45 myosin chaperone B): myofibrillar myopathy 11 (OMIM:619178, 3/10)

Genes in whose patients this phenotype was looked for and not seen (1):
- RRM1 (ribonucleotide reductase catalytic subunit M1): progressive external ophthalmoplegia with mitochondrial dna deletions, autosomal recessive 6 (OMIM:620647, 0/5)

Phenotype: Axial muscle weakness
Reduced strength of the axial musculature (i.e., of the muscles of the head and neck, spine, and ribs).
Identifier: HP:0003327
Parent terms: is a Muscle weakness
